Pathway: Gastric Acid Production
Species: Mus musculus
Database: SMPDB, Enrichment Map gene sets
Identifier: SMP0000589
Note: members projected from human orthologs

Genes (9):
- Chrm3 (cholinergic receptor, muscarinic 3, cardiac)
- Ca1 (carbonic anhydrase 1)
- Gast (gastrin)
- Atp4a (ATPase, H+/K+ exchanging, gastric, alpha polypeptide)
- Sstr4 (somatostatin receptor 4)
- Atp4b (ATPase, H+/K+ exchanging, beta polypeptide)
- Hrh2 (histamine receptor H2)
- Cckbr (cholecystokinin B receptor)
- Sst (somatostatin)
